# HNF1A (HNF1 homeobox A)

Organism: Homo sapiens
Source: ChEA3, Enrichr query co-occurrence library
Content: the 300 genes that most often appear with the factor in gene lists submitted for enrichment analysis

Co-occurring genes (298):
HNF4A, NCOA3, FOS, CEBPA, PPARG, PTP4A3, ESR1, GDF15, JUN, VDR, TINAGL1, SOAT2, EGR1, HNF1B, PXDN, FOXA2, DLEC1, SOX9, STAT3, AURKB, MYC, APOB, SGK3, MYB, FANCA,
FOXA1, RUNX1, FN1, ERBB3, PRNP, DDC, BHLHE40, CDKN1A, KLF4, CPNE1, FZR1, HOOK2, PPARA, CXCL10, TP53, FOXO3, VSIG2, SMAD3, HIF1A, MECOM, FGFR4, FGFR3, KRT8, VIL1, CCND1,
CTDSP2, GATA3, GATA4, HOOK1, S100G, IRF1, ELF3, KRT18, PRKCSH, APOE, FBF1, GATA2, MELTF, EGFR, FGFR1, DDR2, MRTFA, AKR1B1, NOTCH1, PLPPR3, EFNA2, CXXC1, HHAT, CUBN, NR5A1,
CACNA1A, TBX3, EHF, CDX2, PKN1, GATA6, FMO4, DSP, KHSRP, KLF5, ATF3, MYRF, MLXIPL, STAT5A, RARA, PROC, CDHR5, STAT1, POLR2D, GJB2, CCND2, NFKB1, ANKS4B, FADS1, NR1I2,
F2, HSPB1, FGFR2, GATA1, ETV1, NR3C1, CELSR1, PCDHB16, TCF7L1, TTR, SEMA4G, NR1H4, BCL6, RELA, ICAM1, IGF2, KRT19, PDPK1, EDN1, CYP21A2, SERPINE1, LGALS3, NFE2L2, C3, A1CF,
NR4A1, SLC44A4, PDHX, GRB7, NCOR2, TGM2, FOXO1, LEF1, MET, MAPT, ADH7, COL1A1, THRB, SERPINB8, CHD6, NFIA, ETS1, HABP2, POU5F1, BMP2, CEBPB, SOX2, HSD17B2, ITGB4, FOXQ1,
PCK1, ABCA1, KCNQ1, ABCC2, RXRA, ALDOB, PRDM1, BCL3, F5, IRF6, MAF, GJB1, ETV4, NGEF, TRAF3, FOXA3, SLC67A1, GATD3, PAX6, LMNA, MYCN, AGXT, LGALS12, NR5A2, PPARGC1A,
COL18A1, EPHX2, FASN, FGA, NR0B2, CTNNB1, IGF1, FOSL1, PAX5, ZBTB16, RUNX2, TCF7L2, TNS1, NR4A2, MAFB, SREBF1, PGF, LRIG1, PAX8, ARHGEF16, NDRG1, PDE4DIP, IGF1R, NEURL1, MME,
JUNB, NFATC2, BCL2, SLC27A2, HECA, HMGCS2, PRSS8, GPX2, SPI1, PKLR, TEAD1, KCNH4, SRC, CHEK2, AQP1, SOX6, CD82, MEF2A, PRKCA, BRCA1, FBP1, LAMC2, ATP1B1, REXO2, MYH7B,
TMPRSS2, VEGFA, NPPC, LOXL2, SP1, CREB1, DNAJC22, PBX1, CCN2, JUND, LPAR1, LRP2, E2F1, DDIT4, EPAS1, DUSP12, CD44, BDNF, ABCC6, IRF7, CALML4, STAT5B, ONECUT2, EPHA2, EPHX1,
HMGA2, TSPAN8, SGK1, ACE, DUSP6, PAEP, CREBBP, WT1, MT-TP, FLT1, SLURP1, PIK3R1, EP300, CEBPD, ABCB1, LAMB3, MAX, NR2F1, EPS8L2, GSN, CDKN2A, CFTR, MLF2, IRF8, ERBB2,
CDX1, GNAS, BLNK, POU2F2, FOXM1, USH1C, POLR1G, ANK3, EGR2, CSTB, CMBL, DPYSL2, C1QTNF1, SLC3A1, FOSL2, ANPEP, COL4A1, TGFBI, CHDH, GPD1, TGFB1, LAD1, ARID5B
